Set: Polycystic Ovary Syndrome
Species: Homo sapiens
Database: Enrichr library PhenGenI Association 2021
Set type: genes mapped to variants associated with a trait
Resource: https://www.ncbi.nlm.nih.gov/gap/phegeni

Genes (33):
- AOPEP (aminopeptidase O (putative))
- CARINH (colitis associated IRF1 antisense regulator of intestinal homeostasis)
- CDK12 (cyclin dependent kinase 12)
- DENND1A (DENN domain containing 1A)
- ERBB3 (erb-b2 receptor tyrosine kinase 3)
- ERBB4 (erb-b2 receptor tyrosine kinase 4)
- FSHB (follicle stimulating hormone subunit beta)
- FSHR (follicle stimulating hormone receptor)
- HMGA2 (high mobility group AT-hook 2)
- INSR (insulin receptor)
- IRF1 (interferon regulatory factor 1)
- KCNA4 (potassium voltage-gated channel subfamily A member 4)
- KRR1 (KRR1 small subunit processome component)
- LHCGR (luteinizing hormone/choriogonadotropin receptor)
- LHX2 (LIM homeobox 2)
- LINC00919 (long independently transcribed non-coding RNA 919)
- LINC01060 (long independently transcribed non-coding RNA 1060)
- LOC401478 (uncharacterized LOC401478)
- MAPRE1P1 (MAPRE1 pseudogene 1)
- NEK6 (NIMA related kinase 6)
- NEUROD2 (neuronal differentiation 2)
- PGDP2 (phosphogluconate dehydrogenase pseudogene 2)
- RAB5B (RAB5B, member RAS oncogene family)
- RNU7-14P (RNA, U7 small nuclear 14 pseudogene)
- RPS26 (ribosomal protein S26)
- SOX8 (SRY-box transcription factor 8)
- SSTR5-AS1 (SSTR5 antisense RNA 1)
- STON1-GTF2A1L (STON1-GTF2A1L readthrough)
- SUMO1P1 (SUMO1 pseudogene 1)
- SUOX (sulfite oxidase)
- THADA (THADA armadillo repeat containing)
- TOX3 (TOX high mobility group box family member 3)
- YAP1 (Yes1 associated transcriptional regulator)
